# ciprofibrate

Organism: Homo sapiens
Source: Harmonizome dataset CTD Gene-Chemical Interactions
Set type: chemical
Association: gene-chemical associations by manual literature curation
Measurement: association by literature curation

Genes (30):
ABCB11 ABCB4 ACOX1 AKR1B10 ASGR1 BDH1 CAT CCND2 CD14 CYP2E1 DPP4 ECH1 EGFR GCLC GJB1 GPX1 HGF IL12B IL1B INS LPL MYB NR1I3 PPARA PTGS2
SLC10A1 SOD1 SOD2 SULT2A1 TNF

Link: http://ctdbase.org/detail.go?type=chem&acc=C019304
